Organism: Schizosaccharomyces pombe
Source: Gene Ontology annotations
Aspect: biological process
Evidence codes: IBA biological aspect of ancestor; IC inferred by curator; ISO sequence orthology

Genes annotated directly (4):
- SPOM_SPAC2F3.18C (ribonuclease kappa-like protein): involved in, IC
- vma16 (V-type ATPase V0 subunit c''): involved in, ISO PMID:16291725
- vma4 (V-type ATPase V1 subunit E): involved in, ISO
- vma5 (V-type ATPase V1 subunit C): involved in, ISO PMID:16291725

Genes annotated directly: involved in, IBA (6):
SPOM_SPAC15A10.06, vma13, vma2, vma6, vma8, vph1

GO term: vacuolar acidification
Any process that reduces the pH of the vacuole, corresponding to an increase in hydrogen ion concentration.
Identifier: GO:0007035
Parent terms: is a intracellular pH reduction
